GO term: ciliary basal body organization
Species: Bos taurus
Database: Gene Ontology annotations
Description: A process that is carried out at the cellular level which results in the assembly, arrangement of constituent parts, or disassembly of a ciliary basal body, a short cylindrical array of microtubules and associated proteins found at the base of a eukaryotic cilium (also called flagellum).
Identifier: GO:0032053
Parent terms: is a microtubule organizing center organization; is a cilium organization
Aspect: biological process
Evidence codes: IBA biological aspect of ancestor; IEA electronic annotation

Genes annotated directly (3):
- CCP110 (centriolar coiled-coil protein 110): involved in, IBA; IEA
- FOXJ1 (forkhead box J1): involved in, IEA
- RTTN (rotatin): involved in, IBA
